YK-4-279
Homo sapiens, Probes & Drugs

Targets (4):
- ETV1 (ETS variant transcription factor 1): biochemical pActivity 4.76
- FLI1 (Fli-1 proto-oncogene, ETS transcription factor): cellular pActivity 6.46
- EWSR1 (EWS RNA binding protein 1): cellular pActivity 6.46
- ERG (ETS transcription factor ERG): biochemical pActivity 4.93
